Mesodermal progenitor cell, Mesoderm
Homo sapiens, CellMarker 2.0

Papers: Single-cell Transcriptomic Analysis Reveals the Cellular Heterogeneity of Mesenchymal Stem Cells. Genomics, proteomics & bioinformatics 2022 (PMID 35123072)
Tissue: Mesoderm
Condition: normal

Marker genes (3):
- CSPG4 (chondroitin sulfate proteoglycan 4): experiment (PMID 35123072)
- MCAM (melanoma cell adhesion molecule): experiment (PMID 35123072)
- NES (nestin): experiment (PMID 35123072)
